# TG(22:2(13Z,16Z)/22:0/18:3(9Z,12Z,15Z))

Organism: Homo sapiens
Source: Harmonizome dataset HMDB Metabolites of Enzymes
Set type: metabolite
Association: protein-metabolite associations by manual literature curation
Measurement: association by literature curation

Genes (34):
CD36, CES1, APOC3, APOA4, PNPLA3, APOA5, MOGAT3, LIPG, APOB, PNPLA4, APOE, MOGAT1, PNLIPRP2, CPT1A, PNLIPRP1, DGAT2, LIPF, MGLL, APOA1, LPL, LIPE, PNLIP, MOGAT2, CPT2, PLB1,
LIPA, DGAT1, P4HB, SLC27A1, CEL, CETP, MTTP, CPT1B, LIPC

Link: http://www.hmdb.ca/metabolites/HMDB54394
